Phenotype: Acromelia
Species: Homo sapiens
Database: Human Phenotype Ontology gene annotations
Description: Shortening of the extremities affecting primarily the distal parts of the limbs (hands and feet) in relation to the other segments of the limbs.
Identifier: HP:0010884
Parent terms: is a Aplasia/hypoplasia of the extremities
Child terms with annotated genes: Acromelia of the lower limbs (3)

Genes with this phenotype in their diseases (3):
- CTSK (cathepsin K): Pycnodysostosis (ORPHA:763, occasional)
- HYAL2 (hyaluronidase 2): Muggenthaler-Chowdhury-Chioza syndrome (OMIM:621063, 1/4)
- TBCK (TBC1 domain containing kinase): hypotonia, infantile, with psychomotor retardation and characteristic facies 3 (OMIM:616900, 8/8)

Further genes annotated to more specific terms (3):
- RSPO2 (R-spondin 2)
- TBX4 (T-box transcription factor 4)
- WNT3 (Wnt family member 3)
